Gene list: TG(16:1(9Z)/18:0/20:3n6)
Species: Homo sapiens
Database: Harmonizome dataset HMDB Metabolites of Enzymes
Link: http://www.hmdb.ca/metabolites/HMDB48489
Set type: metabolite
Association: protein-metabolite associations by manual literature curation
Measurement: association by literature curation

Genes (34):
APOA4 PNPLA4 CETP LPL MTTP APOB MGLL DGAT2 DGAT1 PNLIPRP2 PNPLA3 PNLIPRP1 PNLIP CES1 LIPA APOA1 MOGAT2 CEL SLC27A1 APOC3 MOGAT3 CD36 PLB1 CPT1B LIPC
APOE LIPG CPT1A P4HB CPT2 APOA5 MOGAT1 LIPF LIPE
